autosomal recessive limb-girdle muscular dystrophy type 2C
Rattus norvegicus, Rat Genome Database disease ontology annotations

An autosomal recessive limb-girdle muscular dystrophy that has material basis in homozygous mutation in the gamma-sarcoglycan gene (SGCG) on chromosome 13q12.

Identifier: DOID:0110277
Synonyms: autosomal recessive limb-girdle muscular dystrophy 5; DMDA; DMDA1; Duchenne-like muscular dystrophy, autosomal recessive, type 1; gamma-sarcoglycanopathy; LGMD2C
Parent terms: is a autosomal recessive limb-girdle muscular dystrophy
Evidence codes: ISO sequence orthology; ISS sequence or structural similarity

Genes annotated directly (1):
- Sgcg (sarcoglycan, gamma): ISO from CTD; ISO from OMIM; ISO from ClinVar PMID:10447257; 2 more
